# receptor localization to synapse

Organism: Rattus norvegicus
Source: Gene Ontology annotations
Aspect: biological process
Evidence codes: IBA biological aspect of ancestor; IDA direct assay; IEA electronic annotation; IMP mutant phenotype; ISO sequence orthology; ISS sequence or structural similarity

Any process in which a receptor is transported to, and/or maintained at the synapse, the junction between a nerve fiber of one neuron and another neuron or muscle fiber or glial cell.

Genes annotated directly (10):
- Anks1b (ankyrin repeat and sterile alpha motif domain containing 1B): acts upstream of or within, IMP PMID:26085624 | involved in, IEA
- Cep112 (centrosomal protein 112): acts upstream of or within, IDA PMID:20417281
- Dlg1 (discs large MAGUK scaffold protein 1): involved in, IBA
- Dlg2 (discs large MAGUK scaffold protein 2): involved in, IBA
- Dlg3 (discs large MAGUK scaffold protein 3): involved in, IBA
- Dlg4 (discs large MAGUK scaffold protein 4): involved in, IMP PMID:21525273; IBA; IEA
- Neto1 (neuropilin and tolloid like 1): acts upstream of or within, ISO
- Nlgn1 (neuroligin 1): involved in, ISS; ISO
- Nrxn1 (neurexin 1): involved in, ISO
- Reln (reelin): involved in, ISO

Further genes annotated to more specific terms (59):
- Adam22 (ADAM metallopeptidase domain 22)
- C1ql2 (complement C1q like 2)
- C1ql3 (complement C1q like 3)
- Cacng2 (calcium voltage-gated channel auxiliary subunit gamma 2)
- Cacng3 (calcium voltage-gated channel auxiliary subunit gamma 3)
- Cacng4 (calcium voltage-gated channel auxiliary subunit gamma 4)
- Cacng5 (calcium voltage-gated channel auxiliary subunit gamma 5)
- Cacng7 (calcium voltage-gated channel auxiliary subunit gamma 7)
- Cacng8 (calcium voltage-gated channel auxiliary subunit gamma 8)
- Clstn1 (calsyntenin 1)
- Cnih3 (cornichon family AMPA receptor auxiliary protein 3)
- Erbb2 (erb-b2 receptor tyrosine kinase 2)
- Erbb4 (erb-b2 receptor tyrosine kinase 4)
- Erbin (erbb2 interacting protein)
- Exoc4 (exocyst complex component 4)
- Git1 (GIT ArfGAP 1)
- Gnai1 (G protein subunit alpha i1)
- Gphn (gephyrin)
- Gpsm2 (G-protein signaling modulator 2)
- Grip1 (glutamate receptor interacting protein 1)
- Grip2 (glutamate receptor interacting protein 2)
- Kif17 (kinesin family member 17)
- Kif3a (kinesin family member 3a)
- Kif3b (kinesin family member 3B)
- Kif5a (kinesin family member 5A)
- Kif5b (kinesin family member 5B)
- Kifap3 (kinesin-associated protein 3)
- Kifc2 (kinesin family member C2)
- Lgi1 (leucine-rich, glioma inactivated 1)
- Lhfpl4 (LHFPL tetraspan subfamily member 4)
- Lrrc1 (leucine rich repeat containing 1)
- Lrrc7 (leucine rich repeat containing 7)
- Mapk10 (mitogen activated protein kinase 10)
- Mkln1 (muskelin 1)
- Mylk (myosin light chain kinase)
- Neto2 (neuropilin and tolloid like 2)
- Nptx1 (neuronal pentraxin 1)
- Nptx2 (neuronal pentraxin 2)
- Nptxr (neuronal pentraxin receptor)
- Nrxn3 (neurexin 3)
- Nsg1 (neuronal vesicle trafficking associated 1)
- Olfm2 (olfactomedin 2)
- Rab11a (RAB11a, member RAS oncogene family)
- Rab4a (RAB4A, member RAS oncogene family)
- Rab8a (RAB8A, member RAS oncogene family)
- Rapsn (receptor-associated protein of the synapse)
- Sacm1l (SAC1 like phosphatidylinositide phosphatase)
- Scrib (scribble planar cell polarity protein)
- Septin9 (septin 9)
- Shisa6 (shisa family member 6)
- Slc12a5 (solute carrier family 12 member 5)
- Snap23 (synaptosome associated protein 23)
- Snap47 (synaptosome associated protein 47)
- Stx3 (syntaxin 3)
- Stx4 (syntaxin 4)
- Vamp2 (vesicle-associated membrane protein 2)
- Vamp4 (vesicle-associated membrane protein 4)
- Vps35 (VPS35 retromer complex component)
- Vwc2 (von Willebrand factor C domain containing 2)

Identifier: GO:0097120
Synonyms: receptor localisation to synapse
Parent terms: is a localization
Child terms with annotated genes: neurotransmitter receptor transport postsynaptic membrane to endosome (2); neurotransmitter receptor transport to postsynaptic membrane (22); postsynaptic neurotransmitter receptor diffusion trapping (8); anterograde dendritic transport of neurotransmitter receptor complex (8); neurotransmitter receptor localization to postsynaptic specialization membrane (27); anterograde axonal transport of neurotransmitter receptor complex (1); regulation of synaptic plasticity by receptor localization to synapse (1)
